Organism: Homo sapiens
Source: MSigDB 2026.2.Hs, KEGG MEDICUS pathways

Members (13):
TRIM63, CAPN1, MYOM2, CFL2, MYOM1, ENO1, TRIM54, CAPN2, CAPN3, MYOM3, TRIM55, OBSCN, ENO3

Gene set: KEGG_MEDICUS_REFERENCE_SARCOMERE_M_BAND
Pathway Definition from KEGG: Myosin_thick_filament == MYOM == (OBSCN,ENO,MURF,CAPN,CFL2). Sarcomere, M-band. Pathway ID: N01821. Pathway type: Reference. Pathway class: nt06539 Cytoskeleton in muscle cells.
Exact source: N01821
